GO0006172 adp biosynthetic process
Mus musculus, miEAA, miRWalk GO mature

microRNAs (3):
mmu-miR-223-3p, mmu-miR-30a-5p, mmu-miR-425-5p
